Organism: Homo sapiens
Source: Orphanet rare diseases and associated genes

Associated genes (2):
- LMX1B (LIM homeobox transcription factor 1 beta): role in the phenotype, PMID:26395556
- STXBP1 (syntaxin binding protein 1): role in the phenotype, PMID:26395556

Disease: 9q33.3q34.11 microdeletion syndrome
A partial monosomy of the long arm of chromosome 9 characterized by intellectual disability, developmental delay with pronounced speech delay, short stature, and muscular hypotonia. Common craniofacial dysmorphic features consist of microcephaly, prominent forehead, round face, arched eyebrows, upslanting palpebral fissures, strabismus, short nose, and thin upper lip. Other clinical findings include epilepsy, ataxia, unspecific brain MRI findings, early-onset primary dystonia, nail dysplasia, and bone malformations, in particular patellar abnormalities, epistaxis, and cutaneous-mucous telangiectasias.
Identifier: ORPHA:495818
Parent terms: is a Partial deletion of the long arm of chromosome 9 syndrome; is a Multiple congenital anomalies/dysmorphic syndrome-intellectual disability; is a Syndromic nail anomaly; is a Chromosomal anomaly with epilepsy as a major feature; is a Genetic multiple congenital anomalies/dysmorphic syndrome-intellectual disability
